premonocyte
Homo sapiens, Harmonizome dataset TISSUES Text-mining Tissue Protein Expression Evidence Scores

An immature monocyte not normally present in the blood. (BRENDA Tissue and Enzyme Source Ontology, BTO_0004657)

Set type: tissue
Association: protein-tissue associations from automated text-mining of biomedical literature
Measurement: association by text-mining

Genes (96):
- ACOT1 (acyl-CoA thioesterase 1)
- ST6GALNAC4 (ST6 N-acetylgalactosaminide alpha-2,6-sialyltransferase 4)
- CSF1 (colony stimulating factor 1)
- HTRA2 (HtrA serine peptidase 2)
- MED10 (mediator complex subunit 10)
- CD33 (CD33 molecule)
- ST6GALNAC3 (ST6 N-acetylgalactosaminide alpha-2,6-sialyltransferase 3)
- PSMA5 (proteasome 20S subunit alpha 5)
- TNF (tumor necrosis factor)
- LGTN (ligatin)
- RELB (RELB proto-oncogene, NF-kB subunit)
- RBM14 (RNA binding motif protein 14)
- LYZ (lysozyme)
- PDIA3 (protein disulfide isomerase family A member 3)
- NAGPA (N-acetylglucosamine-1-phosphodiester alpha-N-acetylglucosaminidase)
- CTSG (cathepsin G)
- RBM4 (RNA binding motif protein 4)
- SPI1 (Spi-1 proto-oncogene)
- SIGLEC8 (sialic acid binding Ig like lectin 8)
- ATOX1 (antioxidant 1 copper chaperone)
- PLD2 (phospholipase D2)
- MPO (myeloperoxidase)
- GLYCAM1 (glycosylation dependent cell adhesion molecule 1 (pseudogene))
- MYB (MYB proto-oncogene, transcription factor)
- GZMH (granzyme H)
- HRH4 (histamine receptor H4)
- UBE2H (ubiquitin conjugating enzyme E2 H)
- DTYMK (deoxythymidylate kinase)
- RGS1 (regulator of G protein signaling 1)
- EEF1A2 (eukaryotic translation elongation factor 1 alpha 2)
- UBE2K (ubiquitin conjugating enzyme E2 K)
- GPLD1 (glycosylphosphatidylinositol specific phospholipase D1)
- CTSD (cathepsin D)
- H3-7 (H3.7 histone (putative))
- CSF2 (colony stimulating factor 2)
- H3-3A (H3.3 histone A)
- H3-3B (H3.3 histone B)
- IL1B (interleukin 1 beta)
- CBX5 (chromobox 5)
- ELANE (elastase, neutrophil expressed)
- IRF9 (interferon regulatory factor 9)
- XIAP (X-linked inhibitor of apoptosis)
- LIM2 (lens intrinsic membrane protein 2)
- PPIB (peptidylprolyl isomerase B)
- SIL1 (SIL1 nucleotide exchange factor)
- PSG9 (pregnancy specific beta-1-glycoprotein 9)
- ACTG1 (actin gamma 1)
- SIRT6 (sirtuin 6)
- PGM3 (phosphoglucomutase 3)
- SULT2B1 (sulfotransferase family 2B member 1)
- ITGAX (integrin subunit alpha X)
- HSPA4 (heat shock protein family A (Hsp70) member 4)
- CASP8 (caspase 8)
- ALDH1A2 (aldehyde dehydrogenase 1 family member A2)
- BSG (basigin (Ok blood group))
- AGTR1 (angiotensin II receptor type 1)
- FCGR1A (Fc gamma receptor Ia)
- HSP90AB1 (heat shock protein 90 alpha family class B member 1)
- SRGN (serglycin)
- RFC2 (replication factor C subunit 2)
- TIPARP (TCDD inducible poly(ADP-ribose) polymerase)
- CSF1R (colony stimulating factor 1 receptor)
- IL3 (interleukin 3)
- SPN (sialophorin)
- STAT1 (signal transducer and activator of transcription 1)
- LTF (lactotransferrin)
- CTSH (cathepsin H)
- GADD45B (growth arrest and DNA damage inducible beta)
- DNAJB1 (DnaJ heat shock protein family (Hsp40) member B1)
- CD34 (CD34 molecule)
- CASP9 (caspase 9)
- GFI1 (growth factor independent 1 transcriptional repressor)
- ITGAM (integrin subunit alpha M)
- NFKBIA (NFKB inhibitor alpha)
- CASP3 (caspase 3)
- C1R (complement C1r)
- CD1B (CD1b molecule)
- CST7 (cystatin F)
- ZFPM1 (zinc finger protein, FOG family member 1)
- PML (PML nuclear body scaffold)
- SIRT1 (sirtuin 1)
- MIR146A (microRNA 146a)
- CD3D (CD3 delta subunit of T-cell receptor complex)
- PRODH (proline dehydrogenase 1)
- CFP (complement factor properdin)
- STAT2 (signal transducer and activator of transcription 2)
- BCL2L1 (BCL2 like 1)
- PNPLA2 (patatin like domain 2, triacylglycerol lipase)
- PLA2G10 (phospholipase A2 group X)
- TYK2 (tyrosine kinase 2)
- FLT3 (fms related receptor tyrosine kinase 3)
- TGFB1 (transforming growth factor beta 1)
- HSPA8 (heat shock protein family A (Hsp70) member 8)
- IFNA1 (interferon alpha 1)
- SCARB2 (scavenger receptor class B member 2)
- AGO2 (argonaute RISC catalytic component 2)
